# Ahcy (S-adenosylhomocysteine hydrolase)

Organism: Mus musculus
Source: TransmiR v3, ChIP-seq

Level 1: binding at a predicted promoter (1):
mmu-mir-6236
